# cytosine metabolic process (GO:0019858)

Organism: Rattus norvegicus
Source: miEAA, GO Annotations indirect mature

microRNAs (1):
- rno-miR-290
